microRNA set: cap2 mRNA methylation (GO:0097310)
Species: Mus musculus
Database: miEAA, GO Annotations indirect mature

microRNAs (2):
- mmu-miR-1192
- mmu-miR-495-3p
